microRNA set: Morf4l2
Species: Mus musculus
Database: miEAA, NPInter mature

microRNAs (24):
mmu-miR-182-5p mmu-miR-186-3p mmu-miR-1969 mmu-miR-205-5p mmu-miR-2136 mmu-miR-298-5p mmu-miR-29a-3p mmu-miR-29b-3p mmu-miR-29c-3p mmu-miR-330-3p mmu-miR-362-3p mmu-miR-365-3p mmu-miR-378a-3p mmu-miR-421-3p mmu-miR-463-3p mmu-miR-466g mmu-miR-501-3p mmu-miR-505-3p mmu-miR-532-3p mmu-miR-742-3p mmu-miR-762 mmu-miR-767 mmu-miR-770-3p mmu-miR-873a-5p
